Organism: Homo sapiens
Source: Gene Ontology annotations
Aspect: biological process
Evidence codes: IDA direct assay

Genes annotated directly (1):
- HAMP (hepcidin antimicrobial peptide): involved in, IDA PMID:15514116; IDA PMID:29237594

GO term: negative regulation of iron export across plasma membrane
Any process that stops, prevents or reduces the frequency, rate or extent of export of iron ions from inside of a cell, across the plasma membrane and into the extracellular region.
Identifier: GO:1904039
Parent terms: is a negative regulation of iron ion transmembrane transport; is a regulation of iron export across plasma membrane
Regulates: negatively regulates iron ion export across plasma membrane
